Organism: Homo sapiens
Source: Alliance of Genome Resources disease annotations
Evidence codes: IEA electronic annotation

Associated genes (2):
- PTGS1 (prostaglandin-endoperoxide synthase 1): marker via orthology, IEA based on Ptgs1 (Rno)
- PTGS2 (prostaglandin-endoperoxide synthase 2): marker via orthology, IEA based on Ptgs2 (Rno)

Disease: gliosarcoma
A gliomablastoma that is characterized by a biphasic tissue pattern with alternating areas displaying glial and mesenchymal differentiation.
Identifier: DOID:3071
Synonyms: glioblastoma with sarcomatous component; gliosarcomas; sarcomatous glioma; sarcomatous gliomas
Parent terms: is a glioblastoma
